Relations of Homo sapiens FGD5 in curated interaction databases, through Pathway Commons

FGD5 interacts with ACAT1 (BioGRID) [PMID 33762435]; ACLY (BioGRID) [PMID 33762435]; ACTA1 (BioGRID) [PMID 33762435]; ACTB (BioGRID) [PMID 33762435]; ACTC1 (BioGRID) [PMID 33762435]; ACTN1 (BioGRID) [PMID 33762435]; ACTN4 (BioGRID) [PMID 33762435]; AGK (BioGRID) [PMID 32203420]; AHCY (BioGRID) [PMID 33762435]; AHNAK (BioGRID) [PMID 33762435]; AKAP11 (BioGRID) [PMID 33961781]; ALB (BioGRID) [PMID 33762435]; ALDOA (BioGRID) [PMID 33762435]; ANXA2 (BioGRID) [PMID 33762435]; AP2B1 (BioGRID) [PMID 33762435]; ARF1 (IntAct/BioGRID) [PMID 32203420]; ARPC2 (BioGRID) [PMID 33762435]; ATP5F1A (BioGRID) [PMID 33762435]; ATP5F1B (BioGRID) [PMID 33762435]; BCAR1 (IntAct) [PMID 28007913]; CALD1 (BioGRID) [PMID 33762435]; CAPZB (BioGRID) [PMID 33762435]; CASP6 (IntAct) [PMID 32814053]; CBX3 (IntAct/BioGRID) [PMID 32203420]; CCT2 (BioGRID) [PMID 33762435].
FGD5 interacts with CCT3 (BioGRID) [PMID 33762435]; CCT4 (BioGRID) [PMID 33762435]; CCT5 (BioGRID) [PMID 33762435]; CCT6A (BioGRID) [PMID 33762435]; CCT7 (BioGRID) [PMID 33762435]; CCT8 (BioGRID) [PMID 33762435]; CDC42BPB (BioGRID) [PMID 33762435]; CFTR (IntAct) [PMID 35156780]; CKMT1A (BioGRID) [PMID 32203420]; CKMT1B (BioGRID) [PMID 32203420]; CLTC (BioGRID) [PMID 33762435]; COPE (BioGRID) [PMID 33762435]; COQ8A (IntAct) [PMID 32814053]; DARS1 (BioGRID) [PMID 33762435]; DBN1 (BioGRID) [PMID 33762435]; DBNL (IntAct/BioGRID) [PMID 32203420]; DCAF7 (IntAct/BioGRID) [PMID 32203420]; DDB1 (BioGRID) [PMID 33762435]; DOCK7 (BioGRID) [PMID 33762435]; DPYSL2 (BioGRID) [PMID 33762435]; DST (BioGRID) [PMID 33762435]; DYNC1H1 (BioGRID) [PMID 33762435]; ECH1 (BioGRID) [PMID 33762435]; EEF1A1 (BioGRID) [PMID 33762435]; EEF1A2 (BioGRID) [PMID 33762435].
FGD5 interacts with EEF1D (BioGRID) [PMID 33762435]; EEF1G (BioGRID) [PMID 33762435]; EGFR (BioGRID) [PMID 33762435]; EIF2S1 (BioGRID) [PMID 33762435]; EIF3B (BioGRID) [PMID 33762435]; EIF4G1 (BioGRID) [PMID 33762435]; ENO1 (BioGRID) [PMID 33762435]; ENO2 (BioGRID) [PMID 33762435]; ETFA (BioGRID) [PMID 33762435]; FASN (BioGRID) [PMID 33762435]; FCGR1A (BioGRID) [PMID 33762435]; FH (BioGRID) [PMID 33762435]; FLII (BioGRID) [PMID 33762435]; FLNA (BioGRID) [PMID 33762435]; FLNB (BioGRID) [PMID 33762435]; FLNC (BioGRID) [PMID 33762435]; FLOT1 (BioGRID) [PMID 33762435]; GAPDH (BioGRID) [PMID 33762435]; GNPDA1 (BioGRID) [PMID 33762435]; GOT2 (BioGRID) [PMID 33762435]; GRM4 (IntAct) [PMID 31585087]; GSN (BioGRID) [PMID 33762435]; GTF2I (BioGRID) [PMID 33762435]; HADHA (BioGRID) [PMID 33762435]; HADHB (BioGRID) [PMID 33762435].
FGD5 interacts with HSD17B10 (BioGRID) [PMID 33762435]; HSD17B4 (BioGRID) [PMID 33762435]; HSP90AA1 (BioGRID) [PMID 33762435]; HSP90AB1 (BioGRID) [PMID 33762435]; HSPA1A (BioGRID) [PMID 33762435]; HSPA1B (BioGRID) [PMID 33762435]; HSPA4 (BioGRID) [PMID 33762435]; HSPA4L (BioGRID) [PMID 32203420]; HSPA5 (BioGRID) [PMID 33762435]; HSPA7 (BioGRID) [PMID 33762435]; HSPA8 (BioGRID) [PMID 33762435]; HSPA9 (BioGRID) [PMID 33762435]; HSPD1 (BioGRID) [PMID 33762435]; IARS1 (BioGRID) [PMID 33762435]; IFNA1 (IntAct) [PMID 31585087]; IFNA13 (IntAct) [PMID 31585087]; IGF1R (BioGRID) [PMID 33762435]; IMPDH2 (BioGRID) [PMID 33762435]; IQGAP1 (BioGRID) [PMID 33762435]; JMJD6 (IntAct/BioGRID) [PMID 23455924]; KIF5B (BioGRID) [PMID 33762435]; KPNA2 (BioGRID) [PMID 32203420]; KRT1 (BioGRID) [PMID 33762435]; KRT10 (BioGRID) [PMID 33762435]; KRT14 (BioGRID) [PMID 33762435].
FGD5 interacts with KRT16 (BioGRID) [PMID 33762435]; KRT17 (BioGRID) [PMID 33762435]; KRT18 (BioGRID) [PMID 33762435]; KRT2 (BioGRID) [PMID 33762435]; KRT5 (BioGRID) [PMID 33762435]; KRT6A (BioGRID) [PMID 33762435]; KRT6B (BioGRID) [PMID 33762435]; KRT7 (BioGRID) [PMID 33762435]; KRT8 (BioGRID) [PMID 33762435]; KRT9 (BioGRID) [PMID 33762435]; LAMP2 (IntAct) [PMID 32814053]; LDHA (BioGRID) [PMID 33762435]; LDHB (BioGRID) [PMID 33762435]; LIMA1 (BioGRID) [PMID 33762435]; LIMCH1 (BioGRID) [PMID 33762435]; LMO7 (BioGRID) [PMID 33762435]; LRPPRC (BioGRID) [PMID 33762435]; LRRFIP2 (BioGRID) [PMID 33762435]; LUZP1 (BioGRID) [PMID 33762435]; MACF1 (BioGRID) [PMID 33762435]; MAP4 (BioGRID) [PMID 33762435]; MCM3 (IntAct/BioGRID) [PMID 32203420]; MDH2 (BioGRID) [PMID 33762435]; MET (BioGRID) [PMID 33762435]; MPRIP (BioGRID) [PMID 33762435].
FGD5 interacts with MYH10 (BioGRID) [PMID 33762435]; MYH11 (BioGRID) [PMID 33762435]; MYH14 (BioGRID) [PMID 33762435]; MYH4 (BioGRID) [PMID 33762435]; MYH9 (BioGRID) [PMID 33762435]; MYL12A (BioGRID) [PMID 33762435]; MYL6 (BioGRID) [PMID 33762435]; MYL6B (BioGRID) [PMID 33762435]; MYL9 (BioGRID) [PMID 33762435]; MYO18A (BioGRID) [PMID 33762435]; MYO1B (BioGRID) [PMID 33762435]; MYO1C (BioGRID) [PMID 33762435]; MYO1E (BioGRID) [PMID 33762435]; MYO6 (BioGRID) [PMID 33762435]; NCL (BioGRID) [PMID 33762435]; NOMO1 (BioGRID) [PMID 33762435]; NOMO3 (BioGRID) [PMID 33762435]; NR3C1 (BioGRID) [PMID 31182584]; P4HB (BioGRID) [PMID 33762435]; PABPC1 (BioGRID) [PMID 33762435]; PAICS (BioGRID) [PMID 33762435]; PALM2AKAP2 (BioGRID) [PMID 33762435]; PAWR (BioGRID) [PMID 33762435]; PCNA (BioGRID) [PMID 32203420]; PDIA4 (BioGRID) [PMID 32203420].
FGD5 interacts with PFKP (BioGRID) [PMID 33762435]; PHB2 (IntAct/BioGRID) [PMID 30021884, 33762435]; PKM (BioGRID) [PMID 33762435]; PLEC (IntAct/BioGRID) [PMID 30021884, 33762435]; PPA1 (BioGRID) [PMID 33762435]; PPA2 (BioGRID) [PMID 33762435]; PPP1CA (BioGRID) [PMID 33762435]; PPP1CB (BioGRID) [PMID 33762435]; PPP1R12A (BioGRID) [PMID 33762435]; PRDX2 (BioGRID) [PMID 32203420]; PRKACB (BioGRID) [PMID 33961781]; PRKCSH (BioGRID) [PMID 33762435]; PRMT1 (BioGRID) [PMID 33762435]; PRNP (BioGRID) [PMID 36543142]; PRPF40A (IntAct) [PMID 32814053]; PSAT1 (BioGRID) [PMID 33762435]; PSMD1 (BioGRID) [PMID 33762435]; PSMD11 (BioGRID) [PMID 33762435]; PSMD13 (BioGRID) [PMID 33762435]; PSMD2 (BioGRID) [PMID 33762435]; PSMD6 (BioGRID) [PMID 33762435]; PSMD7 (BioGRID) [PMID 33762435]; RAC1 (BioGRID) [PMID 32203420]; RACK1 (BioGRID) [PMID 33762435]; RAI14 (BioGRID) [PMID 33762435].
FGD5 interacts with RAN (IntAct) [PMID 32814053]; RPL6 (BioGRID) [PMID 33762435]; RPL7 (BioGRID) [PMID 33762435]; RPL7A (BioGRID) [PMID 33762435]; RPS14 (IntAct/BioGRID) [PMID 30021884]; RPS2 (BioGRID) [PMID 33762435]; RPS3 (BioGRID) [PMID 33762435]; RPS3A (BioGRID) [PMID 33762435]; RPS4X (BioGRID) [PMID 33762435]; RPSA (BioGRID) [PMID 33762435]; RRBP1 (BioGRID) [PMID 33762435]; RTRAF (BioGRID) [PMID 33762435]; SDHA (IntAct/BioGRID) [PMID 32203420, 33762435]; SEPTIN2 (BioGRID) [PMID 33762435]; SEPTIN7 (BioGRID) [PMID 33762435]; SEPTIN9 (BioGRID) [PMID 33762435]; SPECC1L (BioGRID) [PMID 33762435]; SPTAN1 (BioGRID) [PMID 33762435]; STAU1 (BioGRID) [PMID 30948266]; SUV39H1 (IntAct/BioGRID) [PMID 23455924]; SVIL (BioGRID) [PMID 33762435]; TCP1 (BioGRID) [PMID 33762435]; TJP1 (BioGRID) [PMID 33762435]; TJP2 (BioGRID) [PMID 33762435]; TKT (BioGRID) [PMID 33762435].
FGD5 interacts with TMEM43 (BioGRID) [PMID 33762435]; TMOD3 (BioGRID) [PMID 33762435]; TPI1 (BioGRID) [PMID 33762435]; TPM4 (BioGRID) [PMID 33762435]; TUBA1A (BioGRID) [PMID 33762435]; TUBA1B (BioGRID) [PMID 33762435]; TUBB (BioGRID) [PMID 33762435]; TUBB2A (BioGRID) [PMID 33762435]; TUBB4B (BioGRID) [PMID 33762435]; TUFM (BioGRID) [PMID 33762435]; UACA (BioGRID) [PMID 33762435]; UTRN (BioGRID) [PMID 33762435]; VCP (BioGRID) [PMID 33762435]; XRCC6 (BioGRID) [PMID 33762435]; YBX1 (BioGRID) [PMID 33762435]; YWHAE (BioGRID) [PMID 33762435]; YWHAQ (BioGRID) [PMID 33762435].